GO term: DNA-templated DNA replication maintenance of fidelity
Species: Saccharomyces cerevisiae S288C
Database: Gene Ontology annotations
Description: A DNA metabolic process that prevents or corrects errors to ensure that DNA is replicated accurately. Errors can be corrected either by intrinsic DNA polymerase proofreading activity or via mismatch repair.
Identifier: GO:0045005
Synonyms: DNA-dependent DNA replication maintenance of fidelity; maintenance of fidelity involved in DNA-dependent DNA replication
Parent terms: is a DNA metabolic process; part of DNA-templated DNA replication
Child terms with annotated genes: replication fork processing (20); replication fork arrest (6); DNA replication proofreading (2); mismatch repair involved in maintenance of fidelity involved in DNA-dependent DNA replication (1); cell cycle DNA replication maintenance of fidelity (1)
Aspect: biological process
Evidence codes: IGI genetic interaction; IMP mutant phenotype

Genes annotated directly (3):
- SEN1 (DNA/RNA helicase SEN1): involved in, IMP PMID:23141540
- DPB2 (DNA polymerase epsilon noncatalytic subunit): involved in, IMP PMID:18245343; IMP PMID:19463834
- POL3 (DNA-directed DNA polymerase delta POL3): involved in, IGI with RAD27 PMID:15601866; IGI with MSH2 PMID:15601866; IGI with EXO1 PMID:15601866

Further genes annotated to more specific terms (26):
- CHK1 (serine/threonine protein kinase CHK1)
- CSM3 (Csm3p)
- DNA2 (bifunctional ATP-dependent DNA helicase/ssDNA endodeoxyribonuclease DNA2)
- DUN1 (serine/threonine protein kinase DUN1)
- FOB1 (replication fork barrier binding protein FOB1)
- GLC7 (type 1 serine/threonine-protein phosphatase catalytic subunit GLC7)
- MHF1 (Mhf1p)
- MHF2 (Mhf2p)
- MMS1 (Mms1p)
- MMS22 (Mms22p)
- MMS4 (Mms4p)
- MRC1 (chromatin-modulating protein MRC1)
- MSH2 (mismatch repair ATPase MSH2)
- MSH3 (mismatch repair protein MSH3)
- MSH6 (mismatch repair ATPase MSH6)
- PIF1 (DNA helicase PIF1)
- POL2 (DNA polymerase epsilon catalytic subunit)
- RAD5 (DNA helicase RAD5)
- RAD51 (recombinase RAD51)
- RNH201 (ribonuclease H2 catalytic subunit RNH201)
- RRM3 (DNA helicase)
- RTT101 (cullin RTT101)
- SLX1 (endonuclease)
- SLX4 (Slx4p)
- TOF1 (Tof1p)
- YEN1 (crossover junction endodeoxyribonuclease)
